Organism: Homo sapiens
Source: GeneSigDB
Tissue: Lung not cancer
Study organism: Human
Platform: CodeLink_UniSet_Human_I_Bioarray
Source paper: PMID 20332630, Table51

Genes (17):
ABL1, AQP4, ASB9, ATP6V1C2, CA6, ITGBL1, MAPK8IP3, MYH7B, NMRK2, NREP, SFRP4, SLC8A1, TMPRSS3, TSHR, UBXN10, USP51, VSNL1

Signature: Lung_not_cancer_Crul10_25genes_down
Top 25 of the most highly down-regulated genes between COPD patients with acute exacerbation vs stable COPD patients
